# mucolipidosis

Organism: Drosophila melanogaster
Source: Alliance of Genome Resources disease annotations
Evidence codes: IEA electronic annotation

A lipid storage disease that is characterized by increased storage of carbohydrates and lipids.

Associated genes (1):
- Gnptab (N-acetylglucosamine-1-phosphate transferase subunits alpha and beta): implicated via orthology, IEA based on gnptab (Dre)

Further genes annotated to more specific terms (4):
Cdc42 CG42638 didum Trpml

Identifier: DOID:0080488
Synonyms: mucolipidoses
Parent terms: is a lipid storage disease
Child terms with annotated genes: mucolipidosis II alpha/beta (1); mucolipidosis III alpha/beta (1); mucolipidosis type IV (2); glycoproteinosis (5)
